# Body Weight Changes

Organism: Homo sapiens
Source: Harmonizome dataset dbGAP Gene-Trait Associations
Set type: trait
Association: gene-trait associations curated from genetic association studies
Measurement: genetic association by data aggregation from genome-wide association and other genetic association studies

disease cluster belonging to disease group metabolic (Genetic Association Database)

Genes (34):
CNTNAP5 ANO3 KCNS3 NRXN3 CELF6 GRIA1 TMTC1 MAGI2 RBL2 KLHL29 UBE2E2 VAT1L DNAH9 DCC RSPO2 FBN1 PLCB1 KCNIP4 ITK MTMR7 DEFB112 ODAPH STAU2 WDR45B ARFGEF1
LEKR1 SLC8A1 FRMD6 SLC16A7 MACROD2 TTC3 RPL8P2 BACE1 SGCZ
